Organism: Rattus norvegicus
Source: miEAA, miRBase Seed family mature

microRNAs (1):
- rno-miR-3580-3p

microRNA set: GACUAGG
